microRNA set: ACACAAG
Species: Homo sapiens
Database: miEAA, miRBase Seed family mature

microRNAs (2):
- hsa-miR-4731-3p
- hsa-miR-4801
